T-cells (T-cells)
Therapeutic Target Database, clinical trial target

Synonyms: T cells

Drugs by highest clinical status
Phase 3: ATG-Fresenius S
Phase 2: DiabeCell (modulator); TVI-Kidney-1; Baltaleucel-T (immunomodulator); T2c-001 (modulator)
Phase 1/2: BPX-501 (immunomodulator)
Phase 1: RTL-1000 (binder); AX-024 (inhibitor)
